GOBP_MITOCHONDRIAL_SMALL_RIBOSOMAL_SUBUNIT_ASSEMBLY
Mus musculus, MSigDB 2026.2.Mm, GO biological process

mitochondrial small ribosomal subunit assembly

Exact source: GO:0180026

Members (9):
Eral1, Mcat, Mettl15, Mettl17, Noa1, Nsun4, Rbfa, Rcc1l, Tfb1m
